# PDS5B human tf ARCHS4 coexpression

Organism: Homo sapiens
Source: Enrichr library ARCHS4 TFs Coexp
Set type: genes whose expression correlates most with the named gene across public RNA-seq samples
Resource: http://amp.pharm.mssm.edu/archs4

Genes (299):
AAK1 ABCC13 AC016712.1 AC017035.2 AC074121.4 ADD2 ADNP ADSL AEBP2 AKAP5 AL672296.1 ALG1L9P ANKRD10 ANKRD12 ANKRD13C ANP32E AP006285.1 AP006285.2 AP3B2 APC ARID1B ARID2 ARMH4 ASCC1 ATRX
AZIN1 BAG4 BET1 BRCA2 BTF3L4 BUB3P1 C18orf54 C2orf69 C6orf62 C9orf85 CACNB2 CACUL1 CADM1 CALM2 CAPZA1 CARMIL1 CASP2 CBR4 CBX5 CCND2 CCT6P2 CD200 CD96 CDC42P3 CEP15
CEP95 CNEP1R1 CNOT7 CNOT9 COX6CP10 CPSF2 CSNK1A1 CTC-359D24.3 CXADR DAAM1 DCLRE1C DCUN1D1 DDAH1 DHDDS DNAJA2 DNAJC3 DNMT3A DPYSL2 DYNC1I2P1 DYNLL1P7 EAF1 EEF1A1P21 EFNA5 EFR3B EIF4E
ELOVL6 EML6 ETNK1 FAM110B FAM117B FAM171B FAM76A FBXO11 FFAR4 FGF12 FNBP1L FNIP1 FOXG1 FRRS1L FTLP6 GALNTL5 GAN GPR137C GPR22 GPR78 GSTO2 GTF2IP7 H2BW2 HACE1 HLTF
HNRNPH1 HYKK IAH1 IARS2P1 IFT81 ING1 ING3 INO80D INSL6 IQCF3 KCNV1 KIAA0586 KLHL7 LCLAT1 LDHAL6CP LIN7C LLNLF-187D8.1 LRRC49 LRRTM4 LSM12 MACROD2 MAGI2 MAP1B MAP2 MAPK1IP1L
MARCHF6 MARCKS MAS1 MDM4 MDS2 METTL21EP MIER1 MLLT11 MMS22L MON2 MORF4L1 MRPL42 MRPS31P2 MSANTD4 MYEF2 N4BP2 N4BP2L2 NAA15 NDUFA5 NDUFAF4P4 NECAB1 NECAP1P2 NHSL1 NKX2-1 NOL4
NPM1P10 NSL1 NTM NUDT3 ODF2L OGA PABPC1P2 PAFAH1B2 PAN3 PAPOLG PCDHA10 PCDHGA8 PCMTD1 PIK3C3 PLEKHA1 PPIAP25 PPP1CB PPP3CA PPP6R3 PRPF39 PRXL2C PSMD10P2 PSME1 PTBP2 PTEN
RAB21 RAP2B REEP3 RGPD5 RIMKLB RIMS2 RIN2 RIOK2 RO60 RP1-168P16.3 RP11-1018J11.1 RP11-20I20.1 RP11-307A17.2 RP11-330C7.3 RP11-460G11.2 RP11-526D8.11 RP11-646I6.3 RP11-686G8.1 RP11-728C8.1 RP11-749H20.3 RP11-841C19.1 RP3-412A9.15 RP3-449O17.1 RP4-635E18.9 RP4-781L3.1
RP5-966M1.7 RPL29P3 RPL30P5 RPL34P6 RPS15P9 RSPRY1 RUFY2 RUFY3 RUNX1T1 SAR1A SBNO1 SCAI SCG3 SCG5 SDAD1P2 SEC22B SEMA5A SENP5 SINHCAFP1 SKA2 SKIL SLC22A25 SLC30A2 SLC30A7 SLC30A8
SLC39A10 SLX4IP SNAPC1 SNRPEP10 SOX11 SOX4 SRGAP2B SRGAP2C SRP9 SRSF3 SRSF6 SSR1 STRN3 SUGT1 SUV39H2 SUZ12P1 TBC1D24 TBL1XR1 TEX10 THAP1 THAP5 THRAP3 THUMPD1 TIAL1 TIMM17A
TLK1 TLL2 TMED4 TMEM14DP TMEM196 TMEM209 TMEM213 TMEM33 TMEM41B TMEM68 TMTC3 TNRC6B TOR1AIP2 TP53BP1 TRA2A TRAV8-1 TRBV14 TRIM33 TSPYL1 TTC3 TULP4 TXNL1 U2SURP UBA6 UBE2W
USP46 WNK3 WTAP XKR3 XKR9 ZC3H4 ZC3H6 ZCCHC10 ZDHHC2 ZIK1P1 ZNF195 ZNF286A ZNF286B ZNF292 ZNF382 ZNF43 ZNF451 ZNF57 ZNF626 ZNF714 ZNF781 ZNF814 ZNF826P ZNF969P
